# Chromosome 4 ring syndrome

Organism: Homo sapiens
Source: Enrichr library Rare Diseases AutoRIF ARCHS4 Predictions
Set type: genes associated with a disease
Resource: https://amp.pharm.mssm.edu/geneshot/

Genes (200):
HMGB2, ANAPC1, BUB1B, CCT8, KIF14, TRIM28, CDCA5, MCM5, CCT3, RFWD3, RAN, TYMS, E2F1, PRKDC, TUBB, UBA2, KIF22, HNRNPC, FANCI, CSE1L, ESPL1, BUB1, NCAPD3, ABCE1, CCNA2,
RACGAP1, GCN1, PFAS, PPM1G, XRCC5, ILF2, NEMP1, DEPDC1, KIF4A, SACK1D, CKAP2, RUVBL1, SPAG5, PGAM1, ILF3, RCC1, PLK4, LMNB2, PPIA, HNRNPA2B1, ACLY, HJURP, TIMELESS, ERCC6L, NCAPG,
AURKB, MCM10, ATAD2, LRRC59, PCNA, LDHB, TTK, HASPIN, KIF11, IARS1, ALYREF, IPO5, POLA1, CDC25A, ASPM, DHX15, FEN1, CAD, TICRR, TOP2A, SRPK1, MCM2, CHAF1A, NUF2, CEP55,
TOPBP1, CDCA8, MAD2L1, SKA3, NUP205, MYBL2, FOXM1, CDC20, ZWINT, SERBP1, TMPO, EXO1, BLM, CDC6, LMNB1, MCM4, MKI67, KIF15, HNRNPK, RRM1, GTSE1, KPNB1, PARP1, RAD51AP1, DIAPH3,
HEATR1, KIF20A, CCNF, RUMY4, EIF3B, NCAPD2, CCT6A, KPNA2, DHFR, TCF19, KIF20B, MCM7, WDHD1, RAD54L, RRP1B, TACC3, ORC1, SHCBP1, RFC3, TPX2, CKAP5, PAICS, RUMY3, POLD1, SUPT16H,
NCAPG2, ANLN, G3BP1, CNOT1, PRMT1, NUP153, MASTL, STIP1, DEPDC1B, SPDL1, CCNB1, XRCC6, PBK, NDC1, GINS1, CCT4, TUBA1B, XPO1, TROAP, IQGAP3, ARHGAP19, UHRF1, NONO, CCT5, POLE,
PRC1, AHCY, SMC1A, XPOT, LIG1, KDM1A, CDCA2, DTL, CDK1, SYNCRIP, CCT7, RRM2, KHSRP, ECT2, KIF23, CKAP2L, DHX9, HNRNPF, H2AX, CDC25C, CIP2A, RCC2, NCAPH, SSRP1, BIRC5,
KIF2C, SMC4, SMC2, FBXO5, SNRPB, CTPS1, SAE1, TCF3, E2F8, PYCR1, PA2G4, ARHGAP11A, PTBP1, HSPD1, CENPU, MCM3, CCNB2, HNRNPU, NUSAP1, MELK, INCENP, SRSF1, PLK1, CENPE, KIFC1
